# eye disease

Organism: Caenorhabditis elegans
Source: Alliance of Genome Resources disease annotations
Further genes annotated only to more specific terms: 901
Evidence codes: IEA electronic annotation

An eye and adnexa disease that is located in the eye.

Associated genes (20):
- mthf-1 (putative methylenetetrahydrofolate reductase (NADPH)): implicated via orthology, IEA based on MTHFR (Hsa)
- sex-1 (Steroid hormone receptor family member cnr14): marker via orthology, IEA based on Pparg (Rno)
- zmp-5 (Peptidase metallopeptidase domain-containing protein): implicated via orthology, IEA based on MMP19 (Hsa)
- egl-15 (Myoblast growth factor receptor egl-15;receptor protein-tyrosine kinase): implicated via orthology, IEA based on FGFR1 (Hsa)
- lin-23 (F-box domain-containing protein;F-box/WD repeat-containing protein lin-23): implicated via orthology, IEA based on FBXW11 (Hsa)
- cle-1 (Collagen alpha-1(XVIII) chain;Endostatin domain-containing protein;Fibronectin type-III domain-containing protein): implicated via orthology, IEA based on COL18A1 (Hsa)
- let-756 (Protein let-756): marker via orthology, IEA based on Fgf2 (Rno)
- cri-2 (Putative metalloproteinase inhibitor tag-225): implicated via orthology, IEA based on TIMP3 (Hsa)
- drag-1 (Repulsive guidance molecule B homolog drag-1): marker via orthology, IEA based on Rgma (Rno)
- hxk-2 (Phosphotransferase): implicated via orthology, IEA based on HK1 (Hsa)
- ctns-1 (Cystinosin homolog): implicated via orthology, IEA based on CTNS (Hsa)
- myrf-2 (Myelin regulatory factor homolog 2, N-terminal): implicated via orthology, IEA based on myrf (Dre)
- sox-2 (HMG box domain-containing protein;Transcription factor sox-2): implicated via orthology, IEA based on SOX2 (Hsa)
- unc-40 (Netrin receptor unc-40): marker via orthology, IEA based on Neo1 (Rno)
- zmp-3 (Matrix metalloproteinase-C): implicated via orthology, IEA based on MMP19 (Hsa)
- hxk-3 (Phosphotransferase): implicated via orthology, IEA based on HK1 (Hsa)
- eat-16 (RGS domain-containing protein;Regulator of G-protein signaling 7): implicated via orthology, IEA based on RGS9 (Hsa)
- myrf-1 (Myelin regulatory factor homolog 1, N-terminal): implicated via orthology, IEA based on myrf (Dre)
- eya-1 (Protein phosphatase eya-1): implicated via orthology, IEA based on eya (Dme)
- vab-3 (Paired box protein 6 homolog): implicated via orthology, IEA based on PAX6 (Hsa), Pax6 (Rno)

Identifier: DOID:5614
Synonyms: eye diseases; eye disorder
Parent terms: is a sensory system disease
Child terms with annotated genes: Cogan syndrome (2); corneal disease (55); leprosy (11); amblyopia (1); microphthalmia (33); lens disease (151); scleral disease (1); ocular motility disease (54); visual pathway disease (32); lacrimal apparatus disease (35); blindness (37); Marfan syndrome (13); glaucoma (95); optic nerve disease (132); pupil disease (4); uveal disease (96); conjunctival disease (19); eyelid disease (26); retinal disease (440); ocular hypotension (1); fundus dystrophy (161); Vision Disorders (71); eye adnexa disease (44); Eye Manifestations (1); Ocular Neovascularization (6); Hereditary Eye Diseases (313); Eye Neoplasms (12); Eye Hemorrhage (1); Eye Abnormalities (87); ocular hypertension (118); orbital disease (44); vitreous disease (7); eye degenerative disease (283); refractive error (49)
